# cyclic neutropenia

Organism: Homo sapiens
Source: GenCC gene-disease validity submissions

Genes (1):
- ELANE (elastase, neutrophil expressed): strong (autosomal dominant, Labcorp Genetics (formerly Invitae)) PMID:130130 PMID:23463630; supportive (autosomal dominant, Orphanet) PMID:10581030 PMID:14673143

Identifier: MONDO:0008090
